# Proteinuria

Organism: Homo sapiens
Source: Harmonizome dataset DISEASES Experimental Gene-Disease Association Evidence Scores 2025
Set type: disease
Association: gene-disease associations by integrating evidence from experimental studies
Measurement: genetic association by data aggregation from genome-wide association and other genetic association studies

Genes (34):
HLA-DQA1, HLA-DQA2, HLA-DRB1, HLA-DQB2, HLA-DRB5, KIRREL2, LIN37, HCST, ARHGAP33, APLP1, LRFN3, NPHS1, PROSER3, HSPB6, NFKBID, TYROBP, PRODH2, TNFSF8, LRRC8C-DT, TNFSF15, BTNL2, HLA-DRA, ALPG, ALPP, ECEL1,
ALPI, DIS3L2, TSBP1, DSE, CALHM6, CALHM5, CALHM4, TRAPPC3L, PARM1
